Organism: Candida parapsilosis CDC317
Source: Gene Ontology annotations
Aspect: cellular component
Evidence codes: IEA electronic annotation

Genes annotated directly: part of, IEA (4):
- RPD31 (histone deacetylase)
- CPAR2_600580 (uncharacterized protein)
- HOS2 (histone deacetylase)
- CPAR2_602780 (uncharacterized protein)

GO term: Rpd3L-Expanded complex
A protein complex that contains a histone deacetylase and is part of the chromatin remodeling machinery. In Saccharomyces cerevisiae this complex contains the Rpd3p, Sin3p, Ume1p, Pho23p, Sap30p, Sds3p, Cti6p, Rxt2p, Rxt3p, Dep1p, Ume6p, Ash1p, Dot6p, Snt1, Sif2p, Set3p, Hos2p, Tos4p and Tod6p proteins.
Identifier: GO:0070210
Synonyms: Clr6-LE complex
Parent terms: is a histone deacetylase complex; part of nuclear chromosome; part of chromatin
